Combined immunodeficiency due to HELIOS deficiency
Homo sapiens, Orphanet rare diseases and associated genes

Identifier: ORPHA:697389
Parent terms: is a Inherited cancer-predisposing lymphoproliferative syndrome; is a Combined immunodeficiency with low immunoglobulins and normal B cells

Associated genes (1):
- IKZF2 (IKAROS family zinc finger 2): disease-causing germline mutation(s), PMID:34826260
